# regulation of endoplasmic reticulum stress-induced eIF2 alpha phosphorylation

Organism: Mus musculus
Source: Gene Ontology annotations
Aspect: biological process
Evidence codes: IMP mutant phenotype

Any process that modulates the rate, frequency, or extent of eIF2 alpha phosphorylation as a cellular response to endoplasmic reticulum stress.

Genes annotated directly (1):
- Eif2ak3 (eukaryotic translation initiation factor 2 alpha kinase 3): involved in, IMP PMID:11106749

Identifier: GO:0060734
Synonyms: regulation of eIF2 alpha phosphorylation by endoplasmic reticulum stress; regulation of eIF2 alpha phosphorylation by ER stress; regulation of ER stress-induced eIF2 alpha phosphorylation
Parent terms: is a regulation of protein phosphorylation; is a regulation of translational initiation; is a regulation of response to endoplasmic reticulum stress
Regulates: regulates eiF2alpha phosphorylation in response to endoplasmic reticulum stress
